ZNF431 (zinc finger protein 431)
Homo sapiens, ChEA3 tissue library, innate immunity

Content: genes co-expressed with the factor in samples of this tissue

Co-expressed genes (300):
ZNF26, CFAP54, NOPCHAP1, FAM228B, GPALPP1, KIAA1328, CDKL5, ASB3, ZNF70, ZNF891, TFDP2, MIPOL1, RPAP2, MCF2L2, ZBTB8A, ZNF426, TBC1D8B, ADAMTSL3, SMAD2, AFG2A, ZNF562, ZNF121, KPNA5, ASTN2, SLC35A3,
NEDD4, FRK, C4orf36, ZNF850, ZNF829, PIAS2, CYP3A5, TMEM45A, GABPB2, MGA, FAM241A, SULT1B1, SLC25A16, ZNF8, ORC4, LCLAT1, WDPCP, GUSBP3, TRMT9B, HERC4, TMEM212, ZBTB8B, RPS6KA5, PGM5P2, FSIP2,
DNASE1, RASEF, YIPF4, ZNF37BP, NEK5, RIMS2, ZNF397, TFAP4, GSDMB, NPFFR1, SLC35E3, ZSCAN30, CA5A, USP8, ZNF587, ZNF527, C15orf40, ADAM32, ABCC9, SENP5, CACNA1A, ZNF347, SCAND2P, ZNF268, RNFT2,
DNAL1, ZNF675, MGAT4C, MPV17L, PGBD4, KLRD1, WDR31, TTLL5, HNRNPA1P54, CNOT7, ZNF37A, ZNF791, PUS7L, AAK1, FAM221A, KCNJ6, YAF2, MYLK3, ODF2L, GSTO2, SYT14, RP11-124L9.2, RAD54L2, ZBTB25, CFAP69,
CCDC122, SPINK9, MAB21L3, ZNF585B, CHST6, PEX26, RP11-111M22.2, ZC3H8, EFHC1, BLOC1S6, ZNF793, MMS22L, PRKAR2A, SPIRE2, MORC4, ZNF667, SAG, ERCC4, ZNF83, REXO1L1P, TRIM72, ATP10B, FBXL17, CCDC30, C2CD3,
MANSC1, PTPN14, FLRT2, AGO3, TRIM41, CHST12, ZNF264, XPNPEP3, BTBD9, FGF13, CFAP92, XRCC2, Z97634.3, ZDHHC15, EXPH5, TMEM182, WDR43, ZNF788P, ZNF714, ZNF442, AC073065.3, HYCC2, CYB5R5, TNRC6B, CEP41,
FBXO15, INPP5F, ZNF462, COG8, ZNF765, SLC60A2, SRGAP1, TAF8, EFCAB11, PLAG1, TRIM73, SEPTIN7P2, TLCD2, RUFY2, RIC8B, RP5-994D16.11, ZNF493, SKINT1L, GOSR1, TOGARAM2, ZNF546, NMD3, ERBB3, AVL9, PCDHB1,
GEMIN6, CNKSR3, INTU, FAM227A, SCLY, OSBPL6, METTL21A, GTF2IRD2, PLPP2, CNNM2, COL8A1, TMPRSS4, SCYL3, FLVCR1, PDZD8, PTGR3, RNF152, ALG14, ZNF844, SLC3A1, TTC19, FANCD2, NOS1, GDPGP1, CRPPA,
EFCAB12, IRAK1BP1, SPP2, ZNG1C, FUT2, NEUROD1, CPEB1, SLC24A2, RP11-307A17.2, DPP6, ZNF280B, DCD, FAM107A, ZNF383, NAALADL2, FBXL18, SLX4IP, BMPR1B, GCM1, LRRC37A, SIX3, SPATA17, GPLD1, ANKS1B, SHISA2,
HTN1, SCRG1, ZNF835, HSD17B2, AC156455.2, COL28A1, NUBPL, MBD5, GYG2P1, SHOX, ATAD3C, METTL8, RP11-229P13.2, ACVR2B, WTIP, GCNT3, ETFBKMT, PLEKHH2, ARID5B, AC006509.7, TMEM192, SERTAD4BP, POTEC, TSLIG3C, OPHN1,
RP11-24B13.2, CA5B, RP11-324H7.1, RP11-38O23.4, SLC30A7, ZNF544, RILPL1, USP49, ARHGEF26, GRAMD4P3, CTD-2062F14.2, H2BC26, ZNF486, CDH19, MS4A2, TMTC3, PDE4C, PKD1L2, AC004386.4, TBC1D32, MARVELD2, LIX1, AC008565.1, LRIG2, RPS3AP46,
NANOG, EFNA5, ANKRD36BP2, CYP46A1, EYA1, PRRT2, OR9Q1, NHSL1, ONECUT3, PPIAL4G, SLC35D4, KCNB1, HEPACAM, GABBR2, GNRHR2, NAV3, MOGAT3, SLC27A5, LRRC57, AC004813.1, RBM22P2, ZNF506, PGPEP1, EEF1A1P31, CTD-2521M24.4
